# TG(20:3(5Z,8Z,11Z)/22:1(13Z)/22:5(7Z,10Z,13Z,16Z,19Z))

Organism: Homo sapiens
Source: Harmonizome dataset HMDB Metabolites of Enzymes
Set type: metabolite
Association: protein-metabolite associations by manual literature curation
Measurement: association by literature curation

Genes (34):
CETP, MTTP, CD36, LIPG, DGAT1, LPL, PLB1, PNLIP, LIPF, P4HB, LIPE, MGLL, APOB, APOE, DGAT2, MOGAT1, APOA1, LIPC, CES1, PNPLA3, PNPLA4, CPT1B, CEL, APOA5, APOA4,
MOGAT2, CPT1A, PNLIPRP2, PNLIPRP1, APOC3, CPT2, SLC27A1, LIPA, MOGAT3

Link: http://www.hmdb.ca/metabolites/HMDB51118
